supraoccipital
Danio rerio, Alliance of Genome Resources curated wild-type expression

Large shield-shaped unpaired median cartilage bone that contact the parietal anteriorly, and the exoccipital and epiotic laterally. Forms the posterodorsal most point of the cranium. The supraoccipital usually bears a crest that extends posterodorsally.

Identifier: ZFA:0000595
Parent terms: is a endochondral bone; part of occipital region; part of chondrocranium; part of neurocranium; part of cranial vault
Aspect: zebrafish anatomy

Genes expressed here (1):
- spp1 (secreted phosphoprotein 1): (Juvenile:Days 30-44, RNA in situ) PMID:22019272
